# congenital nongoitrous hypothyroidism 9

Organism: Mus musculus
Source: Alliance of Genome Resources disease annotations
Evidence codes: IEA electronic annotation

A congenital hypothyroidism characterized by a small thyroid gland with low free T4 levels and inappropriately normal levels of thyroid-stimulating hormone that has material basis in hemizygous mutation in the IRS4 gene on chromosome Xq22.3.

Associated genes (1):
- Irs4 (insulin receptor substrate 4): implicated via orthology, IEA based on IRS4 (Hsa)

Identifier: DOID:0111835
Synonyms: CHNG9; IRS4-RELATED CONDITION
Parent terms: is a X-linked recessive disease; is a Congenital Nongoitrous Hypothyroidism
